Set: Anti-inflammatory Response Favoring Leishmania Infection R-HSA-9662851
Species: Homo sapiens
Database: Enrichr library Reactome 2022
Set type: genes taking part in a curated pathway
Resource: https://reactome.org/download-data

Genes (165):
ADAM17, ADCY1, ADCY2, ADCY4, ADCY5, ADCY6, ADCY7, ADCY8, ADCY9, ADCYAP1, ADCYAP1R1, ADM, ADM2, ADORA2A, ADORA2B, ADRB1, ADRB2, ADRB3, AHCYL1, AVPR2, C1QTNF1, CALCA, CALCB, CALCR, CALCRL,
CALM1, CD163, CD247, CHGA, CPAMD8, CREB1, CRH, CRHR1, CRHR2, CYSLTR1, CYSLTR2, DPEP1, DPEP2, DPEP3, DRD1, DRD5, FCGR1A, FCGR2A, FGR, FSHB, FSHR, FURIN, FYN, GCG, GGT1,
GGT5, GHRH, GHRHR, GIPR, GLP1R, GLP2R, GNAI1, GNAI2, GNAI3, GNAS, GNAT3, GNAZ, GNB1, GNB2, GNB3, GNB4, GNB5, GNG10, GNG11, GNG12, GNG13, GNG2, GNG3, GNG4, GNG5,
GNG7, GNG8, GNGT1, GNGT2, GPBAR1, GPHA2, GPHB5, GPR15, GPR150, GPR176, GPR20, GPR25, GPR27, GPR32, GPR39, GPR45, GPR83, GPR84, HCK, HRH2, HTR4, HTR6, HTR7, IAPP, IGLL5,
IL10, IL6, INSL3, ITPR1, ITPR2, ITPR3, LHB, LHCGR, LOC124905743, LYN, MAPK14, MC1R, MC2R, MC3R, MC4R, MC5R, MYH9, NLRP3, NPS, NPSR1, PLCG1, PLCG2, PLK2, POMC, PPAN-P2RY11,
PRKACB, PRKACG, PRKAR1A, PRKAR1B, PRKAR2A, PRKAR2B, PRKCA, PRKX, PTGDR, PTGER2, PTGER4, PTGIR, PTH1R, PTH2, PTH2R, PTHLH, PTRH2, RAMP1, RAMP2, RAMP3, RHBDF2, RLN2, RLN3, RXFP1, RXFP2,
SCT, SCTR, SRC, SYK, TAAR1, TAAR5, TAAR6, TAAR8, TAAR9, TARP, TSHB, TSHR, VIPR1, VIPR2, YES1
